Mitogen-activated protein kinase kinase (MAPKK)
Therapeutic Target Database, literature-reported target

Class: Kinase

Drugs by highest clinical status
Investigative: U0126 (inhibitor)
